# pyridoxal phosphate binding

Organism: Rattus norvegicus
Source: Gene Ontology annotations
Aspect: molecular function
Evidence codes: IBA biological aspect of ancestor; IDA direct assay; IEA electronic annotation; IMP mutant phenotype; ISO sequence orthology; ISS sequence or structural similarity; NAS non-traceable author statement; TAS traceable author statement

Binding to pyridoxal 5' phosphate, 3-hydroxy-5-(hydroxymethyl)-2-methyl4-pyridine carboxaldehyde 5' phosphate, the biologically active form of vitamin B6.

Genes annotated directly (22):
- Abat (4-aminobutyrate aminotransferase): enables, IEA; ISS; IBA; ISO
- Agxt (alanine--glyoxylate aminotransferase): enables, ISO
- Alb (albumin): enables, ISS; ISO
- Cbs (cystathionine beta synthase): enables, TAS PMID:10801907; ISS; IEA; ISO
- Cisd1 (CDGSH iron sulfur domain 1): enables, ISS; ISO
- Cth (cystathionine gamma-lyase): enables, TAS PMID:10801907; IEA; ISS; IBA; 1 more
- Ddc (dopa decarboxylase): enables, TAS PMID:7567987; IDA PMID:8422386; IEA
- Gad1 (glutamate decarboxylase 1): enables, IDA PMID:1880546; IEA
- Gad2 (glutamate decarboxylase 2): enables, IDA PMID:1880546; IEA
- Gldc (glycine decarboxylase): enables, IDA PMID:6778858
- Got2 (glutamic-oxaloacetic transaminase 2): enables, IMP PMID:12686151; IDA PMID:14522984; IEA
- Gpt (glutamic--pyruvic transaminase): enables, NAS PMID:2043642; IEA
- Hdc (histidine decarboxylase): enables, IDA PMID:4449071; IDA PMID:5898; IDA PMID:7075603; IDA PMID:9525922; 1 more
- Kynu (kynureninase): enables, IDA PMID:7451426; IEA
- Pnpo (pyridoxamine 5'-phosphate oxidase): enables, IEA; ISO
- Pygm (glycogen phosphorylase, muscle associated): enables, IDA PMID:11692172; IEA
- Sds (serine dehydratase): enables, IEA; ISO
- Sdsl (serine dehydratase-like): enables, IDA PMID:33079132
- Shmt1 (serine hydroxymethyltransferase 1): enables, IDA PMID:3110140; IEA; ISO
- Shmt2 (serine hydroxymethyltransferase 2): enables, IDA PMID:3110140; IEA; ISO
- Srr (serine racemase): enables, IDA PMID:20106978; IDA PMID:9892700; IEA; IBA; 1 more
- Thnsl2 (threonine synthase-like 2): enables, IBA; ISO

Genes annotated directly: enables, IEA (32):
Aadat Accs Accsl Agxt2 Alas1 Alas2 Apbb1ip Csad ENSRNOG00000064101 Etnppl Gadl1 Gcat Got1 Got1l1 Gpt2 Kyat1 Kyat3 Mocos Mtarc1 Mtarc2 Nfs1 Oat Pdxdc1 Phykpl Plpbp
Pygb Pygl Sgpl1 Sptlc1 Sptlc2 Sptlc3 Tat

Identifier: GO:0030170
Parent terms: is a anion binding; is a vitamin B6 binding
